Therapeutic Target Database, preclinical target

Drugs by highest clinical status
Preclinical: Savirin

Function: Required for high-level post-exponential phase expression of a series of secreted proteins.
Gene: Stap-coc agrA
Target: Staphylococcus Accessory gene regulator protein A (Stap-coc agrA)
